# UDP-N-acetylglucosamine transmembrane transport

Organism: Schizosaccharomyces pombe
Source: Gene Ontology annotations
Aspect: biological process
Evidence codes: IBA biological aspect of ancestor

The process in which UDP-N-acetylglucosamine is transported across a membrane.

Genes annotated directly (1):
- yea4 (NST UDP-N-acetylglucosamine transporter): involved in, IBA

Identifier: GO:1990569
Parent terms: is a pyrimidine nucleotide-sugar transmembrane transport
